Organism: Arabidopsis thaliana
Source: Gene Ontology annotations
Aspect: biological process
Evidence codes: IBA biological aspect of ancestor; IMP mutant phenotype; ISS sequence or structural similarity

Genes annotated directly (2):
- SCI1 (splicing regulatory glutamine/lysine-rich-like protein): involved in, IMP PMID:25443839; ISS; IBA
- CRC (Plant-specific transcription factor YABBY family protein): acts upstream of or within, IMP PMID:18441215 | involved in, IBA

GO term: style development
The process whose specific outcome is the progression of the style over time, from its formation to the mature structure. The style is an elongated part of a carpel, or group of fused carpels, and it lies between the ovary and the stigma.
Identifier: GO:0048479
Parent terms: is a developmental process involved in reproduction; is a plant gross anatomical part developmental process; part of carpel development
